Organism: Mus musculus
Source: Gene Ontology annotations
Aspect: biological process
Evidence codes: IBA biological aspect of ancestor; IDA direct assay; IEA electronic annotation; IMP mutant phenotype; ISO sequence orthology; ISS sequence or structural similarity

Genes annotated directly (10):
- Akt1 (Akt serine/threonine kinase 1): acts upstream of or within, ISO | involved in, ISS; IEA; ISO
- Ccp110 (centriolar coiled coil protein 110): involved in, IDA PMID:17719545; IEA; ISO
- Cep97 (centrosomal protein 97): involved in, IDA PMID:17719545; IBA; IEA; ISO
- Evi5l (ecotropic viral integration site 5 like): involved in, ISO
- Lpar1 (lysophosphatidic acid receptor 1): acts upstream of or within, ISO | involved in, ISS; IEA; ISO
- Luzp1 (leucine zipper protein 1): involved in, IMP PMID:32553112; ISS; IEA; ISO
- Mphosph9 (M-phase phosphoprotein 9): involved in, IMP PMID:30375385; ISO
- Odf2l (outer dense fiber of sperm tails 2-like): involved in, IMP PMID:28775150; IBA; ISO
- Tchp (trichoplein, keratin filament binding): involved in, ISS; ISO
- Usp9x (ubiquitin specific peptidase 9, X chromosome): acts upstream of or within, ISO

Genes annotated directly: involved in, ISS; IEA; ISO (8):
- Cdk10 (cyclin dependent kinase 10)
- Gdi2 (GDP dissociation inhibitor 2)
- Kif24 (kinesin family member 24)
- Lima1 (LIM domain and actin binding 1)
- Limk2 (LIM domain kinase 2)
- Tesk1 (testis specific protein kinase 1)
- Wdr44 (WD repeat domain 44)
- Yap1 (yes-associated protein 1)

Genes annotated directly: involved in, IEA; ISO (5):
- Cep128 (centrosomal protein 128)
- Marchf7 (membrane associated ring-CH-type finger 7)
- Tbc1d30 (TBC1 domain family, member 30)
- Tbc1d7 (TBC1 domain family, member 7)
- Trim32 (tripartite motif-containing 32)

Further genes annotated to more specific terms (3):
- Dnm2 (dynamin 2)
- Mak (male germ cell-associated kinase)
- Rab10 (RAB10, member RAS oncogene family)

GO term: negative regulation of cilium assembly
Any process that stops, prevents or reduces the frequency, rate or extent of cilium assembly.
Identifier: GO:1902018
Synonyms: down regulation of ciliogenesis; down regulation of cilium assembly; down-regulation of ciliogenesis; down-regulation of cilium assembly; downregulation of ciliogenesis; downregulation of cilium assembly
Parent terms: is a negative regulation of plasma membrane bounded cell projection assembly; is a regulation of cilium assembly; is a negative regulation of organelle assembly
Regulates: negatively regulates cilium assembly
Child terms with annotated genes: negative regulation of non-motile cilium assembly (2); negative regulation of motile cilium assembly (1)
